GO term: chorismate metabolic process
Species: Schizosaccharomyces pombe
Database: Gene Ontology annotations
Description: The chemical reactions and pathways involving chorismate, the anion of (3R-trans)-3-((1-carboxyethenyl)oxy)-4-hydroxy-1,5-cyclohexadiene-1-carboxylic acid.
Identifier: GO:0046417
Synonyms: chorismate metabolism
Parent terms: is a dicarboxylic acid metabolic process
Child terms with annotated genes: chorismate biosynthetic process (5)
Aspect: biological process
Evidence codes: IEA electronic annotation

Genes annotated directly (1):
- aro7 (chorismate mutase): involved in, IEA

Further genes annotated to more specific terms (4):
- aro1 (multifunctional aromatic polypeptide Aro1)
- aro2 (chorismate synthase)
- SPOM_SPAC24H6.10C (phospho-2-dehydro-3-deoxyheptonate aldolase)
- SPOM_SPAP8A3.07C (phospho-2-dehydro-3-deoxyheptonate aldolase)
